Organism: Homo sapiens
Source: Harmonizome dataset NURSA Protein Complexes
Set type: protein complex
Association: protein-protein complex associations by identification of protein in complex recovered using IP-MS
Measurement: protein complex by immuno-precipitation followed by mass spectrometry

Genes (305):
A2M, ACLY, ACTA1, ACTB, ACTBL2, ACTC1, ACTL6A, ACTN3, ACTN4, ACTR2, AHCY, AHNAK, AIMP1, AIMP2, ALDH16A1, ALDOA, ALYREF, ANXA1, ANXA2, ANXA5, AP2A1, AP2B1, ARID1A, ATE1, BAG6,
C3, C4B, CAD, CALD1, CALM3, CALML5, CAP1, CAPRIN1, CAPZA1, CAPZB, CAVIN1, CBR1, CCAR2, CCT2, CCT3, CCT4, CCT5, CCT6A, CCT7, CCT8, CFL1, CKAP5, CKB, CLASP2, CLIC1,
CLTC, CLTCL1, CORO1C, CRBN, CSE1L, CSTA, CTTN, CUL7, CUL9, DBN1, DCD, DDB1, DDX17, DDX21, DDX3X, DDX3Y, DDX5, DECR1, DERA, DHX9, DLAT, DSG1, DSP, DYNC1H1, EEF1A1,
EEF1A2, EEF1B2P3, EEF1D, EEF1G, EEF2, EFHD2, EIF2S1, ENO1, ENO3, EPPK1, EPRS1, EWSR1, EXOSC10, FASN, FBXW8, FKBP4, FLII, FLNA, FLNB, FLNC, FUS, G3BP1, GANAB, GAPDH, GARS1,
GPI, GSN, GTF2I, GTF3C2, H2AC8, H2BC10, H4C16, HADHA, HNRNPA0, HNRNPA1, HNRNPA2B1, HNRNPA3, HNRNPAB, HNRNPD, HNRNPF, HNRNPH2, HNRNPH3, HNRNPK, HNRNPM, HNRNPR, HNRNPU, HNRNPUL1, HRNR, HSD17B4, HSP90AA1,
HSP90AB1, HSP90B1, HSPA1B, HSPA1L, HSPA4, HSPA5, HSPA6, HSPA8, HSPA9, HSPB1, HSPD1, IARS1, IGFBP3, IL18R1, ILF2, ILF3, INF2, IQGAP1, JUP, KARS1, KIF5B, KPNB1, LAD1, LARS1, LASP1,
LDHA, LDHB, LIMA1, LMNA, LRPPRC, LRRFIP1, LYZ, MAP1B, MAP4, MARS1, MATR3, MPRIP, MSN, MTHFD1, MVP, MYH10, MYH14, MYH9, MYL12A, MYL6, MYL9, MYO1B, MYO1C, MYO1D, MYO6,
NACA, NAP1L1, NONO, NPM1, NUCLEOLIN, NUDC, NUMA1, NUP210, PABPC1, PALLD, PALM2AKAP2, PARP1, PCBP2, PCMT1, PCMTD1, PDHB, PFKL, PFKP, PFN1, PGK1, PHGDH, PKM, PLEC, PLS1, PLS3,
PPP1CC, PPP1R12A, PPP1R18, PRKDC, PRPF40A, PSMC1, PSMD2, PSMD3, PTBP1, PUF60, QARS, RARS1, RBM14, RIF1, RPA1, RPL11, RPL23A, RPL6, RPL7, RPL7A, RPL8, RPLP0, RPLP2, RPN1, RPS19,
RPS2, RPS27A, RPS3, RPS3A, RPS4X, RPS4Y1, RPS6, RPS8, RRBP1, S100A9, SEPTIN2, SEPTIN7, SEPTIN9, SERBP1, SERPINA1, SET, SF3B1, SF3B3, SFPQ, SLAIN2, SMARCA4, SMARCC1, SMARCC2, SMG1, SMG8,
SNRNP70, SOS1, SPTAN1, SPTBN1, SPTBN2, SQSTM1, SRGAP2, STIP1, SUPT5H, SUPV3L1, SVIL, SYNCRIP, TAF15, TAGLN2, TARDBP, TARS1, TCP1, TFG, TFRC, TJP2, TKT, TLN1, TMF1, TMOD3, TMPO,
TOP2A, TP53, TP53BP1, TPI1, TPM1, TPM2, TPM3, TPM4, TPR, TRIM21, TRIM28, TSLIG3A, TUBA1B, TUBA3E, TUBB, TUBB4B, U2AF1, UBA1, VARS1, VCL, VCP, VIM, XRCC5, XRCC6, YLPM1,
YWHAB, YWHAE, YWHAQ, YWHAZ, ZNF185

Gene list: SC-6243 (TP53)
